microRNA set: GO0001833 inner cell mass cell proliferation
Species: Mus musculus
Database: miEAA, miRWalk GO mature

microRNAs (3):
- mmu-miR-15a-5p
- mmu-let-7c-5p
- mmu-miR-7b-5p
